# ovarian cyst

Organism: Homo sapiens
Source: Rat Genome Database disease ontology annotations
Evidence codes: EXP inferred from experiment; IAGP association of genotype and phenotype; ISO sequence orthology

An ovarian disease that is characterized by the presence of a fluid-filled sac and is located in the ovary.

Genes annotated directly (42):
- IHH (Indian hedgehog signaling molecule): EXP from CTD PMID:21239663
- MAGOHB (mago homolog B, exon junction complex subunit): EXP from CTD PMID:21239663
- AGTR2 (angiotensin II receptor type 2): EXP from CTD PMID:21239663
- NMT2 (N-myristoyltransferase 2): EXP from CTD PMID:21239663
- NXPH2 (neurexophilin 2): EXP from CTD PMID:21239663
- PTGS1 (prostaglandin-endoperoxide synthase 1): EXP from CTD PMID:21239663
- PEX14 (peroxisomal biogenesis factor 14): EXP from CTD PMID:21239663
- SMARCB1 (SWI/SNF related BAF chromatin remodeling complex subunit B1): susceptibility, ISO PMID:29684361
- IKZF1 (IKAROS family zinc finger 1): IAGP from ClinVar PMID:28492532
- GABRA1 (gamma-aminobutyric acid type A receptor subunit alpha1): EXP from CTD PMID:21239663
- EHMT1 (euchromatic histone lysine methyltransferase 1): IAGP from ClinVar PMID:25741868
- OFD1 (OFD1 centriole and centriolar satellite protein): IAGP from ClinVar PMID:25741868
- TMEM59L (transmembrane protein 59 like): EXP from CTD PMID:21239663
- SFRP4 (secreted frizzled related protein 4): EXP from CTD PMID:21239663
- MS4A1 (membrane spanning 4-domains A1): EXP from CTD PMID:21239663
- CYP17A1 (cytochrome P450 family 17 subfamily A member 1): EXP from CTD PMID:18645707
- AMELY (amelogenin Y-linked): EXP from CTD PMID:21239663
- MFAP2 (microfibril associated protein 2): EXP from CTD PMID:21239663
- NFKB1 (nuclear factor kappa B subunit 1): EXP from CTD PMID:21239663
- GKN1 (gastrokine 1): EXP from CTD PMID:21239663
- UOX (urate oxidase (pseudogene)): EXP from CTD PMID:21239663
- TMBIM4 (transmembrane BAX inhibitor motif containing 4): EXP from CTD PMID:21239663
- NR2F1 (nuclear receptor subfamily 2 group F member 1): EXP from CTD PMID:21239663
- COL11A1 (collagen type XI alpha 1 chain): EXP from CTD PMID:21239663
- CACNB3 (calcium voltage-gated channel auxiliary subunit beta 3): EXP from CTD PMID:21239663
- PRKN (parkin RBR E3 ubiquitin protein ligase): EXP from CTD PMID:21239663
- ATP6V0D2 (ATPase H+ transporting V0 subunit d2): EXP from CTD PMID:21239663
- FGD2 (FYVE, RhoGEF and PH domain containing 2): EXP from CTD PMID:21239663
- RPL5 (ribosomal protein L5): EXP from CTD PMID:21239663
- ANG (angiogenin): EXP from CTD PMID:21239663
- GPR34 (G protein-coupled receptor 34): EXP from CTD PMID:21239663
- CFD (complement factor D): EXP from CTD PMID:21239663
- CDH3 (cadherin 3): EXP from CTD PMID:21239663
- IARS2 (isoleucyl-tRNA synthetase 2, mitochondrial): EXP from CTD PMID:21239663
- PTGER4 (prostaglandin E receptor 4): EXP from CTD PMID:21239663
- VHL (von Hippel-Lindau tumor suppressor): susceptibility, ISO PMID:29684361
- C1QB (complement C1q B chain): EXP from CTD PMID:21239663
- MADCAM1 (mucosal vascular addressin cell adhesion molecule 1): EXP from CTD PMID:21239663
- GJB4 (gap junction protein beta 4): IAGP from ClinVar PMID:25741868
- TIMD4 (T cell immunoglobulin and mucin domain containing 4): EXP from CTD PMID:21239663
- COL4A1 (collagen type IV alpha 1 chain): IAGP from ClinVar PMID:25741868
- TMOD1 (tropomodulin 1): EXP from CTD PMID:21239663

Further genes annotated to more specific terms (184):
MANEA SERPINE1 RASL10B HSD3B2 NRG1 LPCAT2 TMEM151A COMT SLPI NR3C2 PLEKHG5 TNPO2 TTK ADM PTGER3 NR3C1 MTNR1B AMH LSM5 KIF7 S100A7A ADGRD2 TFRC PGR LTK
ARHGAP30 TNRC6B BCL2 NPB LHB IL34 LMNA PECAM1 FOXP3 IGHG1 CYP1A1 SRSF10 TONSL NMNAT3 MAPRE3 TAB1 ARID1B LARP4 CAPN10 SOX15 UBE2H VEGFA AKR1C2 CYP19A1 S100P
HSD17B7 NCOR1 LEP GNAS CDH15 REXO1 MMP2 STAR RACGAP1 CD36 ELAVL3 ERRFI1 ADIPOQ HSD3B1 GDF9 TCF15 THAP3 RHPN1 CAV1 MALAT1 MYBL1 GIP ARHGAP23 MAPK8IP3 CKS2
LIF TOP2A DLG4 FLT4 MPEG1 SFTPC AKT2 HOOK3 PTCRA AZGP1 FUT7 SCT TMF1 RP2 RARRES2 RBP4 CDC6 NCOA2 SPTBN4 RUNX3 NCOA4 BMP15 ATF1 CLDN4 JSRP1
ASPM PWWP2B TH KRT3 HACD1 GP1BB BBOF1 HMMR PDE3B EMSY CCNE2 PNPLA2 RAB2A CGB5 DMD TNFSF10 VDR DCBLD2 ADRB3 AKR1C3 CAMK2D BAX ADARB1 FST INS
ADRA1D ZNF430 TEAD2 CMTR2 GPX3 ZNF205 SCNN1A CCNB1 AKR1C1 CARMIL3 FSHR TMEM151B BCL11A IGF1 ISYNA1 PTAFR SAP30L NOP53 LRATD1 SPATA21 ADRA1B RRM2 MORN1 NGFR PRKD2
RPL37A ATP5F1B LIFR CNTROB BLOC1S3 ZMYM5 PBK TTLL9 SCN2A FGF18 CEP55 KICS2 ADRA1A FBXO44 DUX4L5 TMEFF2 TBX1 IQCC ABCB6 DACT3 ZSWIM9 TRPV6 SRD5A1 ADRB2 ADAMTS7
MGAT5B DDX54 MAD2L1 GAB1 PDLIM4 HELLS CIMAP1B ANLN LINC00475

Identifier: DOID:5119
Synonyms: ovarian cysts
Parent terms: is a ovarian disease; is a Cysts
Child terms with annotated genes: polycystic ovary syndrome (185)
